Organism: Arabidopsis thaliana
Source: Gene Ontology annotations
Aspect: biological process
Further genes annotated only to more specific terms: 614
Evidence codes: IEA electronic annotation

Genes annotated directly: involved in, IEA (15):
- WOL (CHASE domain containing histidine kinase protein)
- IMK2 (inflorescence meristem receptor-like kinase 2)
- ABI5 (Basic-leucine zipper (bZIP) transcription factor family protein)
- CERK1 (chitin elicitor receptor kinase 1)
- ABF2 (abscisic acid responsive elements-binding factor 2)
- LYK3 (protein kinase family protein / peptidoglycan-binding LysM domain-containing protein)
- AT2G27060 (Leucine-rich repeat protein kinase family protein)
- LYK4 (protein kinase family protein / peptidoglycan-binding LysM domain-containing protein)
- PYL4 (PYR1-like 4)
- ABF3 (abscisic acid responsive elements-binding factor 3)
- LYK5 (Protein kinase superfamily protein)
- GHR1 (Leucine-rich receptor-like protein kinase family protein)
- AT5G10020 (Leucine-rich receptor-like protein kinase family protein)
- ABF4 (ABRE binding factor 4)
- PYL6 (PYR1-like 6)

GO term: cellular response to oxygen-containing compound
Any process that results in a change in state or activity of a cell (in terms of movement, secretion, enzyme production, gene expression, etc.) as a result of an oxygen-containing compound stimulus.
Identifier: GO:1901701
Synonyms: cellular response to oxygen molecular entity
Parent terms: is a cellular response to chemical stimulus; is a response to oxygen-containing compound
Child terms with annotated genes: cellular response to reactive oxygen species (42); cellular response to lipopolysaccharide (4); cellular response to carbon dioxide (12); cellular response to nitrate (9); cellular response to acetate (1); cellular response to ATP (8); cellular response to carbohydrate stimulus (64); cellular response to chitin (6); cellular response to indolebutyric acid stimulus (2); cellular response to brassinosteroid stimulus (86); cellular response to gibberellin stimulus (62); cellular response to fatty acid (101); cellular response to salicylic acid stimulus (57); cellular response to water stimulus (45); cellular response to nitric oxide (4); cellular response to alcohol (162); cellular response to aldehyde (26); cellular response to ketone (13); cellular response to strigolactone (1)
